Relations of Homo sapiens NCOR1 in MSigDB transcription factor motif sets, through Pathway Commons

NCOR1 has its expression controlled by CDX2; HNF1A; MAZ; MEF2A; TBP; TCF3; YY1; ZEB1.